# Fetal hydantoin syndrome

Organism: Homo sapiens
Source: Enrichr library Rare Diseases AutoRIF ARCHS4 Predictions
Set type: genes associated with a disease
Resource: https://amp.pharm.mssm.edu/geneshot/

Genes (200):
A2M, ABCA2, ABCA3, ABHD2, ACSM2A, ACSM2B, ACSM5, ADGRF5, ADH1B, ALDH2, ALDH3A2, ALDH3B2, ALDH4A1, ALS2CL, ANGPTL3, AOX1, APOC1, APOC4-APOC2, AQP1, AQP3, ARHGAP35, ARHGEF11, ARHGEF37, ARRDC1, ATP11A,
BAAT, BAIAP2, BCAM, BHMT2, C11orf52, C1orf116, C1S, C3, C4A, C4B, C4BPA, C6, C7, C8B, CDC42BPB, CELSR1, CES1, CFAP73, CFH, CGN, CGNL1, CHD3, CLDN18, CLIC5, CLMN,
CMTM4, CNFN, CNOT12, COBL, CPB2, CRACDL, CRNN, CRY2, CTNND1, CTSH, CXCL17, CYB561, CYP2A6, CYP2B7P, CYP2C9, CYP4B1, CYP4Z1, CYP4Z2P, DDX17, DNAH1, DNAJB2, DOCK9, DUOX1, DUOXA1, ECHDC2,
EHF, ELF5, EMP2, EPAS1, EPN3, ERBB3, FCN3, FMO2, FOXJ1, GKN2, GSTA1, GYS2, H6PD, HAO1, HRG, HSD17B6, ITIH1, ITIH4, KB-1582A10.1, KIAA1671, KLK13, KNG1, KRT78, LAMB2, LAMP3,
LMO7, LTBP3, LYPD2, MAB21L4, MAOB, MAT1A, MFSD6, MGP, MINK1, MTND4P20, MUC1, MUC21, MUC22, MUC7, MYH14, NAPSA, NFIX, NHSL3, NUMA1, OPRPN, P2RX2, PAH, PITPNM2, PLA2G4F, PLEKHB1,
PLG, PLXNB2, POR, PPL, PROS1, PXMP4, RAB5B, RALGAPA2, RAPGEF5, ROS1, RPL17P49, RPS12P2, RPTN, RTKN2, RXRA, SASH1, SCEL, SCNN1A, SCNN1B, SEC16A, SECISBP2L, SERPING1, SFTA2, SFTPA1, SFTPA2,
SFTPB, SFTPC, SFTPD, SGMS2, SIK2, SLC22A1, SLC22A23, SLC22A7, SLC27A2, SLC34A2, SLCO1B1, SNCG, SNPH, SPINK5, SPINK7, SPRR2A, SPRR3, SPTAN1, SPTBN1, SRD5A2, SSH3, ST14, STATH, SYT7, TACSTD2,
TEF, TGM3, TLE5, TMEM100, TMEM125, TMEM63B, TMPRSS6, TMT1A, TNS1, TNS2, TOM1L2, TPPP3, TTC9, UGT2B4, UNC13B, VCX, VCX3A, VIPR1, VPS13D, VWA1, WFDC2, WNK1, ZBTB4, ZMYND11, ZNF812P
